nisoldipine
Homo sapiens, DSigDB

Evidence: approved drug, ChEMBL activity

Targets (14):
- CYP2C19 (cytochrome P450 family 2 subfamily C member 19)
- CYP2D6 (cytochrome P450 family 2 subfamily D member 6 (gene/pseudogene))
- CYP2C9 (cytochrome P450 family 2 subfamily C member 9)
- EHMT2 (euchromatic histone lysine methyltransferase 2): Potency 11220.2 nM
- NFE2L2 (NFE2 like bZIP transcription factor 2): Potency 16360.1 nM
- IDH1 (isocitrate dehydrogenase (NADP(+)) 1): Potency 16360.1 nM
- GMNN (geminin DNA replication inhibitor): Potency 26608.6 nM
- VDR (vitamin D receptor): Potency 5623.4 nM; Potency 8912.5 nM; Potency 14125.4 nM
- CBX1 (chromobox 1): Potency 15848.9 nM
- TARDBP (TAR DNA binding protein): Potency 35481.3 nM
- SMAD3 (SMAD family member 3): Potency 17782.8 nM
- CYP3A4 (cytochrome P450 family 3 subfamily A member 4)
- CYP1A2 (cytochrome P450 family 1 subfamily A member 2)
- KDM4A (lysine demethylase 4A): Potency 19952.6 nM
